Organism: Homo sapiens
Source: Harmonizome dataset ENCODE Histone Modification Site Profiles (part 1 of 2)
Set type: histone modification site profile
Association: gene-histone modification site profile associations by modification of histone near gene in cell line
Measurement: histone DNA-binding by ChIP-seq

Genes (3468):
AAAS, AACS, AADAT, AARS2, ABCA17P, ABCA2, ABCA3, ABCC10, ABCC2, ABCG2, ABHD11, ABHD12, ABHD14A, ABHD14A-ACY1, ABHD14B, ABHD6, ABLIM1, ABRACL, ABRAXAS1, ABT1, ABTB1, ACACA, ACAD11, ACAD8, ACADS,
ACCS, ACD, ACKR3, ACO1, ACOT8, ACP2, ACSF2, ACSL1, ACSL4, ACTA2, ACTG1, ACTN3, ACTR3B, ACTR5, ACTR6, ACTR8, ACY1, ACYP2, ADAM15, ADAM19, ADAMTS10, ADAMTS13, ADAMTS15, ADCK1, ADCK2,
ADCY6, ADGRF4, ADGRG2, ADHFE1, ADI1, ADORA2B, ADPRS, AFG1L, AGA, AGBL5, AGL, AGMAT, AGO4, AGPAT1, AGPAT4, AGTRAP, AHRR, AIG1, AIP, AIRIM, AK1, AK9, AKAP5, AKAP7, AKAP8,
AKIP1, AKR1B15, AKR7A2, AKT1S1, AKTIP, ALAD, ALAS1, ALDH16A1, ALDH1L2, ALDH6A1, ALDOA, ALG1, ALG10, ALG10B, ALG11, ALG12, ALG14, ALG2, ALG3, ALG6, ALG8, ALG9, ALKBH3, ALKBH4, ALKBH6,
ALYREF, AMACR, AMBRA1, AMN1, AMZ2, AMZ2P1, ANAPC11, ANAPC16, ANAPC2, ANAPC4, ANG, ANGEL1, ANGPTL4, ANGPTL5, ANKAR, ANKEF1, ANKRD13A, ANKRD18A, ANKRD18B, ANKRD2, ANKRD24, ANKRD26, ANKRD29, ANKRD30BL, ANKRD36,
ANKRD36B, ANKRD39, ANKRD9, ANKS1A, ANKZF1, ANO10, ANO5, ANO8, ANTKMT, ANTXRL, ANXA2R, ANXA6, AOC2, AP1S1, AP1S2, AP4B1, AP4E1, AP5S1, APBA3, APBB3, APEH, APEX1, APH1A, APH1B, APLF,
APOBEC3C, APOC1, APOL2, APOL6, APOLD1, AQP11, ARAP3, AREG, ARFIP2, ARHGAP1, ARHGAP11A, ARHGAP18, ARHGAP19, ARHGAP19-SLIT1, ARHGAP23, ARHGAP32, ARHGAP35, ARHGEF17, ARHGEF40, ARID3A, ARID3B, ARL2, ARL2-SNX15, ARL3, ARL4D,
ARL6, ARL6IP4, ARMC2, ARMC6, ARMC9, ARMCX3, ARMCX6, ARPIN, ARPIN-AP3S2, ARRDC2, ARSA, ARSB, ARSI, ARV1, ASAH2B, ASAP3, ASB13, ASB16-AS1, ASB8, ASCC1, ASCC2, ASF1B, ASH2L, ASL, ASPM,
ASPSCR1, ATAD3A, ATE1, ATF6B, ATG10, ATG13, ATG16L2, ATG2A, ATG2B, ATG4A, ATG4D, ATG9A, ATOSA, ATP11C, ATP13A1, ATP13A2, ATP1A1-AS1, ATP23, ATP2A1, ATP2B4, ATP5F1A, ATP5F1D, ATP5F1E, ATP5IF1, ATP5ME,
ATP5MGL, ATP5MK, ATP5PB, ATP5PD, ATP6AP2, ATP6V0A2, ATP6V0E2, ATP6V1F, ATP6V1G2, ATP7A, ATP7B, ATP8B2, ATP9B, ATPAF1, ATPAF2, AUP1, AURKAIP1, AVEN, B3GAT3, B3GLCT, B3GNT3, B4GALNT1, B4GALT2, B4GALT7, B9D1,
BABAM1, BAD, BAHCC1, BAIAP2L2, BAK1, BANF1, BAP1, BATF3, BBC3, BBLN, BBOF1, BBS1, BBS10, BBS7, BCAM, BCAP29, BCAS1, BCAS2, BCAS4, BCAT2, BCDIN3D, BCKDHB, BCL3, BCL7A, BCL7C,
BCRP2, BEND3, BEX3, BLMH, BLOC1S3, BLOC1S4, BLOC1S5, BLOC1S5-TXNDC5, BLOC1S6, BLTP1, BLVRB, BMP4, BMP6, BMS1P4, BNIP1, BOC, BOK, BOK-AS1, BOLA1, BORCS5, BORCS6, BORCS7, BORCS7-ASMT, BORCS8, BORCS8-MEF2B,
BRAT1, BRCA1, BRCC3, BRF2, BRICD5, BRIP1, BRMS1, BSDC1, BSN, BSN-DT, BTBD19, BTF3L4, BTN2A3P, BUD13, C10orf95, C11orf24, C11ORF48, C11orf68, C12orf43, C14orf93, C16orf95, C17orf58, C18orf32, C18orf54, C19orf25,
C19orf44, C19orf53, C1orf122, C1orf220, C1orf50, C1orf53, C1orf74, C1QTNF6, C1RL, C1RL-AS1, C20orf96, C22orf39, C2CD2L, C2orf42, C2orf76, C3orf18, C4orf46, C5orf24, C5orf34, C6orf89, C8orf33, C9orf43, C9orf72, C9orf78, CA5B,
CAB39L, CABYR, CACNA1G, CACNB1, CACNG6, CACTIN, CALR3, CAMK1, CAMK1D, CAMKMT, CAMTA2, CAPG, CARD19, CARD8, CARD8-AS1, CARINH, CASKIN2, CASP10, CASP9, CAST, CAVIN3, CBFA2T2, CBR1, CBR3, CBS,
CBX2, CBX8, CBY1, CC2D2B, CCAR2, CCDC102A, CCDC120, CCDC121, CCDC124, CCDC126, CCDC127, CCDC134, CCDC138, CCDC142, CCDC159, CCDC167, CCDC180, CCDC198, CCDC22, CCDC28A, CCDC32, CCDC43, CCDC57, CCDC59, CCDC61,
CCDC7, CCDC71, CCDC71L, CCDC82, CCDC97, CCDC9B, CCL2, CCL20, CCN1, CCN2, CCN5, CCNDBP1, CCNE1, CCNL2, CCNO, CCNQ, CCT6A2P, CCT6A3P, CCT6B, CCT7, CCZ1, CCZ1B, CD24, CD320, CD38,
CDA, CDADC1, CDAN1, CDC14A, CDC25C, CDC40, CDC42EP2, CDC42SE1, CDCA3, CDCA8, CDHR2, CDIPT, CDK2, CDK2AP2, CDK5RAP3, CDKL1, CDKN2D, CDPF1, CENATAC, CENPE, CENPH, CENPI, CENPK, CENPL, CENPN,
CEP104, CEP126, CEP131, CEP162, CEP164, CEP250, CEP41, CEP57, CEP57L1, CEP76, CEP97, CERCAM, CERS5, CES2, CETN2, CFAP20DC, CFAP210, CFAP36, CFAP410, CFAP418, CFAP52, CFAP68, CFL1, CHAF1B, CHCHD1,
CHCHD10, CHCHD4, CHCHD7, CHDH, CHEK1, CHEK2, CHFR, CHKB, CHKB-CPT1B, CHMP1A, CHMP1B, CHMP2A, CHMP4A, CHMP4C, CHMP6, CHST12, CHST14, CHTF18, CIAO2B, CIAO3, CIB2, CIBAR1, CIBAR1-DT, CIMAP1B, CINP,
CITED2, CITED4, CLBA1, CLCF1, CLCN2, CLCN4, CLCN6, CLEC16A, CLHC1, CLMB, CLN3, CLOCK, CLPP, CMBL, CMC2, CMC4, CNDP2, CNPPD1, CNPY2, CNPY4, CNTD1, CNTNAP3B, CNTROB, COA3, COA5,
COBLL1, COG1, COG5, COG6, COLGALT1, COMMD1, COMMD3, COMMD3-BMI1, COMMD4, COMMD7, COMMD8, COMMD9, COPE, COPG2, COPRS, COPS7A, COPS9, COQ10A, COQ3, COQ4, COQ7, CORO1B, COX11, COX5B, COX6B1,
COX7C, CPLANE1, CPNE4, CPS1, CPSF4, CPT2, CREBRF, CREG1, CRELD2, CRH, CROCCP3, CROT, CRPPA, CRTC1, CRYL1, CRYM, CRYZ, CSRNP2, CST3, CSTF2, CSTPP1, CTBS, CTC1, CTNNBIP1, CTNS,
CTPS2, CTR9, CTSA, CUEDC2, CUL7, CWC15, CWF19L1, CWF19L2, CXCL1, CXCL2, CXCL3, CXCL5, CXXC1, CXXC4, CYB561, CYB561A3, CYB561D1, CYB561D2, CYB5D1, CYBA, CYBC1, CYP2R1, CYP2S1, CYP4F3, CYREN,
CYTOR, CZIB, D2HGDH, DANCR, DAPK3, DARS2, DBF4B, DBI, DBT, DCAF11, DCAF13, DCAF15, DCDC1, DCK, DCLRE1A, DCLRE1B, DCP1B, DCPS, DCTN3, DDA1, DDAH1, DDRGK1, DDX11, DDX12P, DDX19A,
DDX21, DDX27, DDX28, DDX41, DDX49, DDX51, DDX56, DDX59, DDX60, DECR1, DECR2, DEF8, DEGS1, DELE1, DEMA1, DENND10, DENND10P1, DENND2B, DENND6B, DEPDC5, DERA, DFFA, DFFB, DGCR5, DGCR6L,
DGKE, DHDDS, DHFR, DHODH, DHPS, DHRS12, DHRS4, DHRS4-AS1, DHRS7B, DHTKD1, DHX38, DHX40, DIMT1, DIO3, DIPK1B, DIXDC1, DKFZP434A062, DKK1, DKKL1, DLAT, DMAC1, DMAC2, DMAP1, DMPK, DMRTA1,
DMWD, DNAAF1, DNAAF4-CCPG1, DNAAF6, DNAI7, DNAJB11, DNAJB2, DNAJB9, DNAJC10, DNAJC16, DNAJC27, DNAJC27-AS1, DNAL1, DNAL4, DND1, DNLZ, DNMT3B, DNPEP, DNPH1, DNTTIP1, DOHH, DOK1, DOLK, DOLPP1, DOP1B,
DORIP1, DPCD, DPH1, DPH2, DPH3, DPH6, DPP3, DPRXP4, DPY19L2, DPY19L2P3, DPYSL2, DPYSL3, DRAM1, DRAP1, DRC10, DRC4, DRC8, DRC9, DRD1, DRG2, DTD1, DTNBP1, DTWD1, DTWD2, DTX2,
DTX3, DTX3L, DUS1L, DUS2, DUS3L, DUS4L, DUSP1, DUSP11, DUSP18, DUSP23, DUSP7, DUSP8, DVL2, DVL3, DXO, DYNC2H1, DYNC2I2, DYNC2LI1, DYNLT2, DYNLT2B, DYRK1B, DYRK3, DZANK1, E2F5, E2F8,
EAF1, EAPP, EBF1, EBP, ECE2, ECHS1, ECSIT, EDC4, EDEM2, EEF1A1, EEF1AKMT3, EEF2KMT, EEFSEC, EFCAB11, EFCAB14, EFCAB6, EFCAB7, EFHC1, EFL1, EFNA4, EGLN3, EHD3, EI24, EID1, EID2,
EID2B, EIF1, EIF1AD, EIF1AX, EIF1AY, EIF1B, EIF2B3, EIF2B5, EIF2D, EIF3CL, EIF3F, EIF3G, EIF3I, EIF4EBP2, EIF5A2, ELAC1, ELFN2, ELK1, ELMOD2, ELMOD3, ELOF1, ELOVL7, EMC1, EMC3, EMC6,
EME1, EML3, EMP1, EMP3, ENDOG, ENGASE, ENO4, ENOX2, ENTPD3-AS1, ENTPD5, ENTPD7, ENTREP3, EOGT, EOLA1, EOLA2, EPB41L5, EPHA2, EPHB4, EPHX1, EPHX2, EPM2A, EPS8L2, ERAP1, ERCC2, ERCC6,
ERGIC3, ERI2, ERICH6, ERLIN2, ERLN, ERMAP, ERMARD, ERO1B, ERVK13-1, ESPL1, ESR2, ESS2, ETFDH, ETFRF1, ETHE1, EVPL, EXD2, EXD3, EXO5, EXOC3L4, EXOC7, EXOG, EXOSC10, EXTL2, EZH1,
F11R, F3, F8A1, F8A2, FA2H, FAABTP, FAAP20, FADS3, FAH, FAHD1, FAHD2A, FAIM, FAM110A, FAM111B, FAM114A1, FAM117B, FAM124A, FAM131A, FAM156A, FAM161A, FAM167A, FAM168A, FAM174A, FAM174C, FAM185A,
FAM201A, FAM216A, FAM220A, FAM229B, FAM234A, FAM234B, FAM241A, FAM241B, FAM32A, FAM3A, FAM76A, FAM76B, FAM86C1P, FAM86DP, FAM86EP, FAM86HP, FANCE, FANCF, FANCG, FARP1, FARSA, FAS, FAS-AS1, FAU, FBF1,
FBLIM1, FBLN1, FBRS, FBXL12, FBXL2, FBXL20, FBXL6, FBXL8, FBXL9P, FBXO16, FBXO2, FBXO24, FBXO33, FBXO44, FBXO48, FBXW9, FCSK, FDFT1, FDPS, FDPSP2, FDX2, FDXACB1, FDXR, FERMT1, FGFBP3,
FGFR1OP2, FGG, FGGY, FHIP2B, FHL3, FHOD1, FIG4, FIS1, FITM2, FIZ1, FKBP1AP1, FKBP8, FKBP9, FKTN, FLCN, FLJ30679, FLYWCH1, FLYWCH2, FN1, FN3KRP, FOS, FOXA1, FOXC1, FOXD2, FOXE1,
FOXJ2, FOXRED2, FPGS, FPGT, FPGT-TNNI3K, FRA10AC1, FRAS1, FRAT2, FRMD5, FRS3, FSAF1, FSIP1, FST, FSTL3, FTH1, FTSJ1, FUBP1, FXYD5, FZD2, FZD3, FZD8, G6PC3, GAA, GABARAPL1, GABARAPL2,
GADD45B, GADD45GIP1, GAL3ST1, GALC, GALK1, GALM, GALNS, GALNT11, GALT, GANAB, GARNL3, GAS5, GAS6, GATA3, GATB, GBA1, GBA1LP, GBX2, GCA, GCAT, GDAP1, GDF15, GEMIN2, GEMIN6, GET1,
GET3, GET4, GFER, GFOD3P, GFUS, GGA1, GGA3, GGACT, GGCX, GGT7, GHRLOS, GID4, GIGYF1, GIN1, GINM1, GINS3, GINS4, GKN1, GLI1, GLI4, GLIPR1, GLIPR1L2, GLMN, GLMP, GLOD4,
GLTP, GLTPD2, GLUD1, GLUL, GM2A, GMEB1, GMEB2, GMPPA, GNAZ, GNG10, GNG11, GNPAT, GNPNAT1, GNPTAB, GNRHR2, GNS, GOLGA1, GOLGA2, GOLGA5, GOLPH3L, GON7, GOSR1, GOT1, GPAA1, GPALPP1,
GPAM, GPATCH3, GPER1, GPHRA, GPHRB, GPKOW, GPN1, GPN2, GPN3, GPR108, GPR137, GPR3, GPR63, GPR75, GPR75-ASB3, GPRASP3, GPRIN1, GPS1, GPSM1, GPX8, GRAMD1B, GREM1, GRIPAP1, GRN, GSAP,
GSPT2, GSS, GSTA4, GSTCD, GSTK1, GSTP1, GTF2F1, GTF2H2C, GTF2H2C_2, GTF2H5, GTF3C1, GTF3C3, GTF3C6, GTPBP2, GTPBP3, GUSBP1, GUSBP11, GYG1, GYG2P1, H1-0, H1-10, H1-10-AS1, H1-2, H2AC13, H2AC15,
H2AC20, H2AC21, H2AC25, H2AX, H2BC10, H2BC13, H2BC15, H2BC18, H2BC21, H2BC26, H3-3B, H3C10, H3C13, H3C6, H3C8, H4C11, H4C12, H4C16, H4C2, H4C5, H4C8, H6PD, HABP4, HACD1, HACD3,
HACE1, HACL2, HAGH, HARBI1, HASPIN, HAUS1, HAUS4, HAUS5, HBEGF, HCFC1R1, HCFC2, HCG25, HCN2, HCN3, HDAC3, HDAC6, HDAC8, HDGFL2, HDHD3, HEATR6, HEBP2, HECTD3, HELB, HEMK1, HEMK2,
HERC2, HES1, HES4, HEXB, HEXIM2, HFE, HHEX, HIBADH, HIBCH, HIGD2A, HIKESHI, HINFP, HINT2, HIP1, HIRIP3, HIVEP3, HKDC1, HLA-E, HLCS, HLTF, HLX, HMCES, HMGB3, HMGCL, HNF1A,
HNF1A-AS1, HNRNPA1L2, HOGA1, HOMER2, HOMER3, HOMEZ, HORMAD1, HOXA13, HOXA6, HOXC4, HOXC5, HOXC6, HOXC8, HOXC9, HPS1, HPS4, HRAS, HRCT1, HROB, HS1BP3, HSCB, HSD11B1L, HSD17B1, HSD17B10, HSD17B4,
HSD52, HSDL1, HSF4, HSPA13, HSPA1L, HSPA8, HSPBAP1, HSPBP1, HTATSF1, HTR1D, HTRA1, HTRA2, HUS1B, HYAL2, HYAL3, HYI, HYLS1, HYOU1, HYPK, ID2, IDH2, IDH3G, IDNK, IDUA, IER5L,
IFI35, IFRD2, IFT122, IFT172, IFT20, IFT22, IFT27, IFT38, IFT46, IFT52, IFT56, IFT57, IFT70B, IFTAP, IGFBP6, IGSF11, IKBKE, IKBKG, IL10RB, IL11, IL11RA, IL17RB, IL17RC, ILK, IMP4,
IMPA1, IMPACT, INA, INAFM1, ING2, ING4, INO80B, INO80B-WBP1, INO80E, INPP5A, INPP5B, INPP5F, INPP5K, INSIG1, INSL4, INTS1, INTS12, INTS13, INTS15, INTS2, INTS3, INTS4, IPO13, IQCC, IQCE,
IQCN, IQGAP3, IRAG1-AS1, IRAK1BP1, IRAK4, IRF2BP1, IRF2BP2, IRF2BPL, IRF9, IRX5, ISCA2, ISL2, ISOC2, ITGB3BP, ITGB4, ITGBL1, ITPA, ITPR2, IVD, IZUMO4, JAK2, JAZF1, JAZF1-AS1, JHY, JMJD8,
JMY, JOSD1, JOSD2, JPT2, JRKL, JUNB, JUND, KANSL1L, KANSL2, KAT14, KAT2A, KATNIP, KCNAB2, KCNF1, KCNG1, KCNN4, KCNQ5, KCTD11, KCTD17, KCTD18, KCTD2, KCTD21, KCTD4, KCTD5, KCTD7,
KDM1B, KDM4D, KDM5D, KDM6B, KDM8, KDSR, KGD4, KHK, KIAA0319, KIAA1671, KICS2, KIF21B, KIF24, KIF27, KIF2C, KIF3A, KIF3B, KIF7, KIFAP3, KIZ, KLB, KLC4, KLF4, KLHDC3, KLHL11,
KLHL12, KLHL27, KMT5C, KPNA5, KPTN, KRABD3, KRI1, KRT10, KRT10-AS1, KRT18, KRT7, KRT8, KRTCAP2, KRTCAP3, KSR1, KXD1, L3MBTL2, LAGE3, LAMB3, LANCL1, LAP3, LARGE1, LARP1B, LARP6, LARP7,
LARS2, LATS1, LBX2, LCA5, LCA5L, LCMT2, LDLRAP1, LEKR1, LETMD1, LGALS1, LGALS8-AS1, LGALSL, LGMN, LHPP, LIAS, LIAT1, LIF, LIG1, LIMA1, LIMK2, LIN37, LIN52, LINC00102, LINC00111, LINC00115,
LINC00173, LINC00265, LINC00273, LINC00294, LINC00339, LINC00467, LINC00471, LINC00525, LINC00526, LINC00852, LINC01816, LINC02693, LINC02902, LINC02908, LIPA, LIPT1, LIPT2, LLGL1, LLGL2, LMBR1L, LMBRD1, LMLN, LNPK, LNX2, LOC100128398,
LOC100130705, LOC100130950, LOC100132356, LOC100133091, LOC100287042, LOC100288069, LOC100289561, LOC100379224, LOC100499484, LOC100505549, LOC100505666, LOC100505817, LOC100506083, LOC100506469, LOC100506548, LOC100506713, LOC100506844, LOC100507250, LOC100507373, LOC100507462, LOC100507557, LOC100630923, LOC100652768, LOC113230, LOC148413,
LOC150776, LOC153684, LOC220729, LOC257396, LOC283922, LOC284009, LOC285074, LOC339803, LOC339874, LOC344967, LOC389765, LOC399715, LOC400927, LOC439994, LOC440028, LOC440434, LOC441242, LOC554206, LOC642236, LOC642361, LOC642846, LOC642852, LOC645166, LOC645513, LOC646762,
LOC647323, LOC652276, LOC654342, LOC728323, LOC728554, LOC728819, LOC729506, LOC730101, LOC730102, LOC730668, LOC81691, LOH12CR2, LPCAT4, LPIN3, LRBA, LRCH4, LRFN3, LRIG2, LRP10, LRP11, LRP3, LRP5L, LRRC1, LRRC41, LRRC45,
LRRC46, LRRC49, LRRC75B, LRRFIP1, LRRIQ3, LRSAM1, LRWD1, LSM10, LSM11, LSM7, LTBP1, LY6E, LY6E-DT, LYAR, LYRM2, LYRM7, LYSET, LYSMD1, LZIC, LZTFL1, LZTR1, MACROD1, MAD1L1, MAD2L1BP, MAFF,
MAGEE1, MAGEF1, MAN1B1, MAN2A2, MAN2B1, MAN2B2, MANEAL, MAP1S, MAP2K5, MAP2K6, MAP2K7, MAP3K10, MAP3K11, MAP3K13, MAP3K6, MAP7D2, MAP9, MAPDA, MAPK12, MAPK7, MAPK9, MAPKBP1, MARF1, MATCAP1, MATN3,
MAU2, MBD1, MBD4, MBLAC2, MCAT, MCCC1, MCIDAS, MCM9, MCRIP1, MCRIP2, MCRS1, MDH1, MEA1, MEAF6, MECR, MED1, MED11, MED12, MED16, MED18, MED23, MED24, MED25, MEG3, MEIS1,
MEIS3, MELTF, MEN1, MESTIT1, METAP1D, METRN, METTL1, METTL16, METTL17, METTL25, METTL26, METTL27, METTL2A, METTL2B, METTL6, METTL9, MEX3B, MFSD1, MFSD12, MFSD6, MGC72080, MIA2, MIA3, MIB2, MICAL1,
MICAL2, MICAL3, MICALL1, MICOS13, MICU3, MIEN1, MIF, MIF4GD, MIGA2, MIIP, MINDY1, MIPEP, MIPOL1, MIR1182, MIR1184-1, MIR1184-2, MIR1184-3, MIR1247, MIR1256, MIR125A, MIR126, MIR1277, MIR1278, MIR1282, MIR1301,
MIR141, MIR148B, MIR1537, MIR1539, MIR181A1, MIR181B1, MIR183, MIR200C, MIR22, MIR22HG, MIR26B, MIR2909, MIR30C2, MIR3129, MIR3146, MIR3160-1, MIR3160-2, MIR3162, MIR3188, MIR3189, MIR3190, MIR3191, MIR3192, MIR320C1, MIR326,
MIR330, MIR3615, MIR3648-1, MIR3656, MIR3687-1, MIR3928, MIR3944, MIR424, MIR4254, MIR4312, MIR4449, MIR4458, MIR4472-2, MIR4513, MIR4516, MIR4519, MIR4521, MIR4644, MIR4646, MIR4648, MIR4653, MIR4657, MIR4664, MIR4667, MIR4669,
MIR4683, MIR4690, MIR4707, MIR4721, MIR4730, MIR4740, MIR4747, MIR4749, MIR4756, MIR4757, MIR4784, MIR484, MIR503, MIR548J, MIR550A3, MIR564, MIR567, MIR570, MIR574, MIR663A, MIR663B, MIR760, MIR762, MIR9-1, MIR92B,
MIR935, MIR96, MIR99B, MIRLET7A1, MIRLET7E, MIRLET7F1, MISO1, MISP, MKNK1, MLH3, MLLT10P1, MLLT11, MLLT6, MLYCD, MMAA, MMAB, MMP17, MMP24, MNX1, MOAP1, MOB3A, MOCS2, MOGS, MOK, MON1A,
MORN4, MOSPD1, MPDZ, MPG, MPI, MPP3, MPPE1, MPV17L, MREG, MRFAP1, MRGBP, MRI1, MRM3, MRPL10, MRPL11, MRPL16, MRPL17, MRPL2, MRPL27, MRPL28, MRPL34, MRPL4, MRPL41, MRPL45, MRPL45P2

Set: H3K79me2_A549_hg19_2
